Organism: Homo sapiens
Source: Enrichr library Azimuth 2023
Set type: marker genes of a cell type
Resource: https://azimuth.hubmapconsortium.org/

Genes (9):
HLA-DPB1, KCNMA1, SSPN, DNAH8, HOPX, BHLHE41, MS4A1, KYNU, CCR1

Set: Tonsil-L2-FCRL5+ MBC
